Bifid ribs
Homo sapiens, DisGeNET, all sources

UMLS: C4721788
Class: Anatomical Abnormality

Score 0.1 to 0.3 (9):
RERE GABRD PTCH1 SKI KCNAB2 PTCH2 SUFU TMCO1 PRDM16
